Compounds and their targets, Probes & Drugs
Organism: Homo sapiens

PD137672: CASP1 (covalent; biochemical pActivity 5.9)
PD137616: CASP1 (covalent; biochemical pActivity 6.44; cellular pActivity 6.44)
PD137676: CASP1 (covalent; biochemical pActivity 6.68; cellular pActivity 6.68)
PD137686: CASP1 (covalent; biochemical pActivity 6.7; cellular pActivity 6.7)
PD137678: CASP1 (covalent; biochemical pActivity 7.12; cellular pActivity 7.12)
PD137668: CASP1 (covalent; biochemical pActivity 7.18; cellular pActivity 7.18)
PD137620: CASP1 (covalent; biochemical pActivity 7.26; cellular pActivity 6.85)
PD137674: CASP1 (covalent; biochemical pActivity 7.4)
PD137680: CASP1 (covalent; biochemical pActivity 7.4)
PD137666: CASP1 (covalent; biochemical pActivity 7.64; cellular pActivity 7.64)
PD137684: CASP1 (covalent; biochemical pActivity 7.78; cellular pActivity 7.3)
PD137660: CASP1 (covalent; biochemical pActivity 7.88; cellular pActivity 7.32)
PD137618: CASP1 (covalent; biochemical pActivity 7.95; cellular pActivity 7.57)
PD137682: CASP1 (covalent; biochemical pActivity 7.9; cellular pActivity 7.28)
Z-YVAD-FMK: CASP1 (inhibitor)
VRT-043198: CASP1 (inhibitor; biochemical pActivity 9.1); CASP4 (inhibitor; biochemical pActivity 9.4)
PD004893: CASP1 (inhibitor; covalent)
PD005513: CASP1 (inhibitor; covalent)
PD194072: CASP1 (inhibitor; covalent)
PD195530: CASP1 (inhibitor; covalent)
PD195532: CASP1 (inhibitor; covalent)
PD195534: CASP1 (inhibitor; covalent)
PD195536: CASP1 (inhibitor; covalent)
PD195540: CASP1 (inhibitor; covalent; biochemical pActivity 6.92)
PD193978: CASP1 (inhibitor; covalent; biochemical pActivity 7.42)
PD194691: CASP1 (inhibitor; covalent; biochemical pActivity 7.96)
PD195162: CASP1 (inhibitor; covalent; biochemical pActivity 7.98)
Ac-YVAD-CHO: CASP1 (inhibitor; covalent; biochemical pActivity 8.08; cellular pActivity 4.17); IL1B (cellular pActivity 5.7); CASP3 (inhibitor; covalent)
PD195538: CASP1 (inhibitor; covalent; biochemical pActivity 8.3)
BELNACASAN: CASP1 (inhibitor; drug target)
Ac-VDVAD-CHO (TFA): CASP2 (biochemical pActivity 7.89); CASP3 (inhibitor; covalent; biochemical pActivity 9.0); CASP7 (biochemical pActivity 8.12)
PD193730: CASP2 (inhibitor; covalent)
PD194637: CASP2 (inhibitor; covalent)
PETCM: CASP3 (activator)
PAC1: CASP3 (activator)
Z-VAD: CASP3 (biochemical pActivity 4.33); CASP8 (biochemical pActivity 5.53); CASP1 (biochemical pActivity 7.54)
CASP3 Activator 1541: CASP3 (biochemical pActivity 4.47)
PD082001: CASP3 (biochemical pActivity 5.17); CASP1 (biochemical pActivity 8.52); CASP8 (biochemical pActivity 6.96)
PD179957: CASP3 (biochemical pActivity 5.33)
PD081498: CASP3 (biochemical pActivity 5.49); CASP1 (biochemical pActivity 9.0); CASP8 (biochemical pActivity 7.89)
